PMC8211288-ppat.1009644.s015.xlsx-Sheet1-ATF4 ATF4
Homo sapiens, Enrichr library Rummagene transcription factors

Study: PMC8211288
Set type: gene sets mined from supplementary tables of open-access papers
Resource: https://rummagene.com/

Genes (25):
- AASS (aminoadipate-semialdehyde synthase)
- ATF5 (activating transcription factor 5)
- AZIN1 (antizyme inhibitor 1)
- CDK16 (cyclin dependent kinase 16)
- CPS1 (carbamoyl-phosphate synthase 1)
- DDIT3 (DNA damage inducible transcript 3)
- DEDD2 (death effector domain containing 2)
- DIAPH1 (diaphanous related formin 1)
- DNTTIP2 (deoxynucleotidyltransferase terminal interacting protein 2)
- HOXB2 (homeobox B2)
- IFRD1 (interferon related developmental regulator 1)
- JUN (Jun proto-oncogene, AP-1 transcription factor subunit)
- MIEF1 (mitochondrial elongation factor 1)
- PCNX4 (pecanex 4)
- PPP1R15A (protein phosphatase 1 regulatory subunit 15A)
- PPP1R15B (protein phosphatase 1 regulatory subunit 15B)
- PRNP (prion protein (Kanno blood group))
- PTP4A1 (protein tyrosine phosphatase 4A1)
- RMI2 (RecQ mediated genome instability 2)
- SELENOK (selenoprotein K)
- SLC35A4 (solute carrier family 35 member A4)
- SRC (SRC proto-oncogene, non-receptor tyrosine kinase)
- UCP2 (uncoupling protein 2)
- XBP1 (X-box binding protein 1)
- ZNF746 (zinc finger protein 746)
